Structure: mushroom body alpha lobe slice 3
Species: Drosophila melanogaster
Database: Alliance of Genome Resources curated wild-type expression
Description: Distal-most slice of the mushroom body alpha' lobe.
Identifier: FBbt:00100287
Synonyms: alpha lobe tip; alpha-3; alpha3; alpha3 compartment; mushroom body alpha lobe segment 3
Parent terms: is a mushroom body alpha lobe slice

Genes expressed here (1):
- ple (pale): (adult stage, in situ reporter) PMID:19597562; (adult stage, immunohistochemistry) PMID:19597562; 1 more
